# PMC6019445 F1

Organism: Homo sapiens
Source: Enrichr library PFOCR Pathways 2023
Set type: genes read from a pathway figure of a published paper
Resource: https://pfocr.wikipathways.org/

Genes (10):
- CCL22 (C-C motif chemokine ligand 22)
- CCL17 (C-C motif chemokine ligand 17)
- GATA3 (GATA binding protein 3)
- CD4 (CD4 molecule)
- CD1D (CD1d molecule)
- CD1D1
- EGR2 (early growth response 2)
- CD24 (CD24 molecule)
- AIRE (autoimmune regulator)
- CD69 (CD69 molecule)

Study: PMC6019445
